Organism: Homo sapiens
Source: miEAA, miRPathDB Reactome mature

microRNAs (13):
hsa-miR-135a-5p, hsa-miR-193b-3p, hsa-miR-205-5p, hsa-miR-21-5p, hsa-miR-22-3p, hsa-miR-24-3p, hsa-miR-323a-3p, hsa-miR-34a-5p, hsa-miR-429, hsa-miR-449a, hsa-miR-5693, hsa-miR-622, hsa-miR-675-5p

microRNA set: Transcription of E2F targets under negative control by DREAM complex
